Organism: Homo sapiens
Source: miEAA, miRWalk Pathways mature

microRNAs (174):
hsa-let-7a-5p, hsa-let-7b-5p, hsa-let-7d-5p, hsa-let-7e-5p, hsa-let-7f-5p, hsa-miR-1-3p, hsa-miR-100-5p, hsa-miR-101-3p, hsa-miR-103a-3p, hsa-miR-106a-5p, hsa-miR-106b-3p, hsa-miR-106b-5p, hsa-miR-10a-5p, hsa-miR-10b-5p, hsa-miR-1180-3p, hsa-miR-122-5p, hsa-miR-1226-3p, hsa-miR-1229-3p, hsa-miR-124-3p, hsa-miR-125a-5p, hsa-miR-125b-2-3p, hsa-miR-125b-5p, hsa-miR-1260b, hsa-miR-1268a, hsa-miR-128-3p,
hsa-miR-1285-3p, hsa-miR-1296-5p, hsa-miR-1301-3p, hsa-miR-130a-3p, hsa-miR-130b-3p, hsa-miR-130b-5p, hsa-miR-132-3p, hsa-miR-133a-3p, hsa-miR-138-5p, hsa-miR-140-5p, hsa-miR-142-3p, hsa-miR-145-5p, hsa-miR-146a-5p, hsa-miR-147b-3p, hsa-miR-148a-3p, hsa-miR-148b-3p, hsa-miR-149-5p, hsa-miR-150-5p, hsa-miR-151a-5p, hsa-miR-155-5p, hsa-miR-15a-3p, hsa-miR-15a-5p, hsa-miR-15b-5p, hsa-miR-16-5p, hsa-miR-17-3p,
hsa-miR-17-5p, hsa-miR-181b-5p, hsa-miR-181d-5p, hsa-miR-182-5p, hsa-miR-183-5p, hsa-miR-185-5p, hsa-miR-186-3p, hsa-miR-186-5p, hsa-miR-18a-3p, hsa-miR-18a-5p, hsa-miR-18b-5p, hsa-miR-192-5p, hsa-miR-193b-3p, hsa-miR-194-5p, hsa-miR-196a-5p, hsa-miR-197-3p, hsa-miR-19b-1-5p, hsa-miR-19b-3p, hsa-miR-200b-3p, hsa-miR-200c-3p, hsa-miR-203a-3p, hsa-miR-204-5p, hsa-miR-20a-5p, hsa-miR-20b-5p, hsa-miR-21-5p,
hsa-miR-210-3p, hsa-miR-211-5p, hsa-miR-214-3p, hsa-miR-215-5p, hsa-miR-218-5p, hsa-miR-22-3p, hsa-miR-221-3p, hsa-miR-222-3p, hsa-miR-224-5p, hsa-miR-23a-3p, hsa-miR-23b-3p, hsa-miR-24-3p, hsa-miR-25-3p, hsa-miR-26a-5p, hsa-miR-26b-5p, hsa-miR-27a-3p, hsa-miR-27b-3p, hsa-miR-296-5p, hsa-miR-29b-3p, hsa-miR-30a-3p, hsa-miR-30a-5p, hsa-miR-30b-5p, hsa-miR-30c-5p, hsa-miR-30d-5p, hsa-miR-30e-5p,
hsa-miR-3181, hsa-miR-3198, hsa-miR-32-5p, hsa-miR-320a-3p, hsa-miR-320b, hsa-miR-320c, hsa-miR-324-3p, hsa-miR-324-5p, hsa-miR-328-3p, hsa-miR-331-3p, hsa-miR-335-5p, hsa-miR-339-3p, hsa-miR-339-5p, hsa-miR-340-5p, hsa-miR-342-3p, hsa-miR-34a-5p, hsa-miR-34b-5p, hsa-miR-361-5p, hsa-miR-365a-3p, hsa-miR-374a-5p, hsa-miR-375-3p, hsa-miR-377-3p, hsa-miR-378a-3p, hsa-miR-378a-5p, hsa-miR-380-5p,
hsa-miR-421, hsa-miR-423-3p, hsa-miR-423-5p, hsa-miR-424-5p, hsa-miR-425-3p, hsa-miR-429, hsa-miR-4326, hsa-miR-449a, hsa-miR-449b-5p, hsa-miR-454-3p, hsa-miR-455-3p, hsa-miR-483-3p, hsa-miR-484, hsa-miR-485-5p, hsa-miR-502-3p, hsa-miR-503-5p, hsa-miR-504-5p, hsa-miR-505-5p, hsa-miR-532-3p, hsa-miR-548b-3p, hsa-miR-590-3p, hsa-miR-605-5p, hsa-miR-608, hsa-miR-612, hsa-miR-615-3p,
hsa-miR-625-5p, hsa-miR-629-3p, hsa-miR-629-5p, hsa-miR-652-3p, hsa-miR-671-5p, hsa-miR-7-5p, hsa-miR-744-5p, hsa-miR-760, hsa-miR-769-3p, hsa-miR-769-5p, hsa-miR-877-3p, hsa-miR-877-5p, hsa-miR-9-3p, hsa-miR-9-5p, hsa-miR-92a-3p, hsa-miR-92b-3p, hsa-miR-93-3p, hsa-miR-93-5p, hsa-miR-935, hsa-miR-940, hsa-miR-98-5p, hsa-miR-99a-3p, hsa-miR-99a-5p, hsa-miR-99b-5p

microRNA set: hsa05016 Huntingtons disease
